Organism: Rattus norvegicus
Source: Gene Ontology annotations
Aspect: molecular function
Evidence codes: IBA biological aspect of ancestor; IEA electronic annotation; ISO sequence orthology; ISS sequence or structural similarity

Genes annotated directly (3):
- Pnpla4 (patatin like domain 4, phospholipase and triacylglycerol lipase): enables, ISO
- Pnpla3 (patatin like domain 3, 1-acylglycerol-3-phosphate O-acyltransferase): enables, IBA; IEA; ISO
- Pnpla2 (patatin like domain 2, triacylglycerol lipase): enables, ISS; IBA; ISO

GO term: diolein transacylation activity
Catalysis of the reaction: diolein + mono-olein = triolein + glycerol. Mono-olein, also known as mono-oleoylglycerol, is the monoglyceride formed from oleic acid, 9-octodecenoic acid; diolein is also known as dioleoylglycerol, and triolein as trioleoylglycerol and olein.
Identifier: GO:0051265
Synonyms: acyl-CoA-independent diolein transacylation; dioleoylglycerol O-acyltransferase activity; dioleoylglycerol transacylase activity; DOG transacylation
Parent terms: is a acylglycerol O-acyltransferase activity
